Organism: Homo sapiens
Source: ChIP-Atlas target genes
Method: ChIP-seq peaks within 1 kb of the transcription start site, averaged over public experiments; at most 1,000 genes are listed

Genes ranked by mean peak score (1000):
KDSR, TRIM44, RBCK1, SDR39U1, ZBTB18, SP110, MIA3, APOL2, PSMG4, RSF1, AAMDC, WASHC5, NSMCE2, CLTC, RUMY1, NKX3-1, SRGAP2, ERAP1, GALT, H3C15, H3C14, RUMY3, GBA1, DICER1, ZSCAN31,
FOXP1, ZBTB20, SLC7A2, RUMY4, SCRN3, CIRSR, NR1D1, AMIGO2, SRGAP2B, TTC9B, TNFRSF10B, PXMP4, SMDT1, SERF2, ELL3, MRPS23, PLEKHA4, CDH24, ADGRG1, LIF, APCDD1L, CSF1, RIGI, ORC4, MBD5,
ERG, PCNA, HIP1R, ZHX1-C8orf76, ZHX1, ESD, BTN3A3, ZCCHC24, ZFP36L1, TAPBP, MTHFS, MECOM, CWF19L1, IVNS1ABP, IRX3, NR4A3, HOXD11, FBXO46, NR2C1, SRGAP2C, RUMY2, FXR2, BRD7, NNMT, SCN1B,
ZBTB14, HNRNPA3, BTN3A2, GMNC, SHBG, TOM1L2, DRC3, PAPLN, TMEM179B, ZSCAN2, SYDE2, SECISBP2, LOC114841035, FKBP2, ANKRD17, TBC1D32, PLD3, C19orf47, LAMA4, JAGN1, SPACA6, NR3C1, RBM34, SLC25A6, LSM14B,
DIO2, PPP5D1P, CALM3, ERBB2, SMG1, TFPI2, NIM1K, FGF1, ID2, THADA, PAIP2, TIPRL, TBX1, SENP3, ZBTB7B, NONO, NUFIP2, DENND4B, USP27X, NPAS4, REEP5, ATAD2B, PDE7A, KHDRBS1, SEPTIN7,
BMPR1B, SPATA13, SDC2, NFIX, STAT6, MTRNR2L2, MYC, NOM1, CRKL, TIA1, RPS11, CDC50A, NOVA1, TBPL1, MIEN1, ADAMTS9, PAXBP1, MTIF2, SH3BP4, MDGA1, SP140L, CLOCK, SEH1L, SHOC2, NUDT9,
DEDD, INO80, DHX15, PIANP, ZMIZ1, SNRPB, SKA2, ZKSCAN4, BBIP1, NRL, DCAF11, FAM168A, CATSPERG, TGFB3, CDIPT, CD82, PGBD4, EMC7, ZNF574, RMI1, HNRNPK, NR2F1, RALY, GPC6, SLC35A2,
MTRNR2L8, ACOT7, ATP4A, UBR2, TSC22D3, NCBP2L, P4HB, LYPD5, MINDY1, ADAMTS6, CDC23, KRTAP4-9, HRH2, CFB, NCOA7, PTCH1, ASB8, NKAIN3, TEX19, DENND5A, MICOS10-NBL1, MICOS10, MEGF11, BMAL1, PELI2,
TENM4, MARCHF6, TLR3, BTN2A2, HOXB13, EMP3, TMCO1, C14orf132, CNKSR3, WDR81, FLT3LG, ZNF292, ZYG11B, KCNH8, STX3, PIGA, GLI3, UBE2D3, CISD2, DENND2D, CAMLG, FAM107B, RAB5B, BCL2L13, LBX1,
EEF1A1, ZNF850, HMGN3, ME2, TAF5, FAM204A, POU3F2, CCDC97, RRM2B, ALDH3B1, PGAP1, MDC1, ARB2A, OCIAD2, BBC3, ZNF391, BCL2A1, ARL9, TCF4, BASP1, AMMECR1L, ANP32A, SLC25A14, RND3, ARFGEF2,
ELF1, PRR7, DUSP10, WBP4, GOLGA6L7, BNIP1, NSD3, GFRA2, TOB1, STAT1, TIMM17A, PIP4K2A, PRR11, SMAD4, TAP1, SH2D5, PSMB9, SPRING1, RNFT2, U2AF2, HDGFL2, TGFBR3, MEAF6, RBMS2, TBL1X,
DCHS1, UBE2I, PRUNE1, SIGIRR, RGPD2, RGPD1, CUX1, CUEDC1, BTN3A1, PKN2, NOTCH1, TFAP2A, UBFD1, EARS2, MITF, ATP6V0D1, RSPO3, COL8A1, ZNF114, RPL24, MOCOS, ZNF488, NDUFA9, AKAP3, APOBEC3A_B,
APOBEC3A, IL4R, H2BC12, H2AC12, PDZRN4, NSUN4, MT2A, FA2H, ALS2, SNAP29, PI4KA, LONP2, ABCC11, PGP, SUCO, MTPN, LUZP6, HELLS, TNRC6B, TSEN2, PGA4, AMER1, PGA5, CHCHD3, ECSIT,
HLA-A, GRB2, SPC25, P3H2, MIGA1, PPP1R18, SPART, GSTA4, PAX3, SEZ6L2, ASPHD1, TRIM34, ZNF827, ANTXR1, MSL2, PRPF3, SPDYE14, SPDYE10, SHQ1, OSBP, EBF1, LYPLAL1, TSLP, MIMS2, LST1,
DROSHA, C5orf22, PSMD7, BOD1L1, SP100, ZNF224, CCDC86, OTUB1, CELF4, IQSEC3, MTF2, NEK7, SCRT2, TMEM52B, OLR1, TCEANC, ZMYND11, GPRC5A, AURKB, BRWD1, NECAP1, OS9, TNFSF9, ISY1-RAB43, ISY1,
RPS29, NCKAP5L, HSPA6, BRPF1, PREP, ZNF528, CLIP4, TSKS, OSGIN1, WDR11, SIRT4, SYNCRIP, ARRDC3, FBXO34, NUCKS1, PCDH9, TYMSOS, TYMS, ILF3, PFN4, FAM228B, CYP24A1, RABGAP1L, TMEM178A, DMKN,
RBM41, LOC100996750, KRTAP4-7, SIRT2, NFKBIB, COPS7B, SFRP5, DIAPH3, COPS6, ZBTB11, AP3M2, TOMM40, HIRIP3, SLITRK3, ADSS2, SNPH, LMO7, ADIPOR1, PIP4K2B, LARP1, VCPIP1, C8orf44-SGK3, SLC5A11, NDUFAB1, ZC3H15,
CHRDL2, RPL15, ARHGEF6, USP22, OBI1, C19orf12, WDR74, TLN1, CREB3, CD2AP, ZNF281, RAB3GAP2, GSTO1, MPC2, DCAF6, NUP62, MGRN1, IL4I1, ATF5, SLC12A7, GTF2H4, CCR7, ZNF83, YWHAZ, DDX3X,
DMAP1, GJC1, SENP8, SMURF1, ZNF710, STX6, TRIM11, ITGB3, RAPGEF2, PITX3, HAPLN4, TEAD1, TAF1A, SDCBP, CCT5, ATPSCKMT, LGALS3BP, ZFR, NUCB2, MPND, SEMA4D, ZNF385A, PARD3, CMTM3, SMAP2,
NUB1, PINK1, ARID4A, OMA1, IL1R1, DAB1, OXSR1, PCBP2, NMI, MCUB, PROX1, SLC25A11, SEC11A, RNF167, NRSN2, DLG2, CYB561, IFIT2, HMGA2, SPIDR, CCT8, WDFY3, SP8, IL18BP, POLA1,
PSMA4, LAMP1, IFI6, SELENOM, FRA10AC1, PRDM16, DNAJB4, LACTB, PRCC, MRPS11, MRPL46, MAGOHB, CIITA, HERC5, GAP43, AMMECR1, HSD17B11, EFCAB14, VPS29, RAD9B, PDLIM7, PTP4A2, LRRC1, TPR, ODR4,
SLC25A28, SPATA32, BAIAP2, HNRNPF, FXYD7, BICC1, HECTD2, KMT5C, CRLF3, SLC36A1, PLA2G7, CACNB3, LEMD2, MROH1, DOLPP1, WDR7, TGFB2, DKK1, UQCRC2, NDUFS3, KBTBD4, GRIK5, DRC8, CNPY1, ZNF527,
TBC1D30, LDB1, CCDC107, FOXS1, FNBP1L, SLC66A1, AKR7A2, BCL7A, PHC1, H2BC15, H2AC15, PRKCE, DHX40, IFI27L2, GLIPR1L2, ARHGEF3, PRR12, COQ8B, MON1B, URGCP, UBE2D4, PAWR, THBS4, TRAPPC9, ZNF611,
CASC3, GPR101, ZNF639, SHISAL2B, UMAD1, C3orf52, RDX, TAPBPL, SLC51A, SMN2, SMN1, GARRE1, ARHGEF1, PHF23, PCNX2, MBNL2, INTS6, MED1, ASCC1, ANAPC16, NECAP2, MME, RPS19, STX12, SEMA3A,
PAK2, CYP4F11, CUL4B, UGP2, SCAND3, EFHB, IFIT1, ELP3, TYW2, ABRACL, SPIB, GBX1, TDRKH, PGM2L1, ZNF462, PARP1, CPLX2, SPAG9, CEP78, IL18, ARRDC2, SMG5, NR2F2, EPS8, COPB1,
CBX5, TRIM21, RRP1B, HSF2BP, INAFM2, ENO1, RUNX1T1, ETV4, HSPA4L, ZNF711, SATL1, RGS3, MINK1, ADAM15, PWWP2A, SNRPF, MTMR2, FNDC1, TRIB1, MAP3K21, OSGEPL1, DTX3, TMX1, RNF187, ANKRD66,
PLAAT4, FNBP4, SYNPO2, PPARD, GNAI3, H4C3, RAB8B, MBLAC1, JAK1, XKR9, LACTB2, TOR1AIP1, UPF2, AHCYL2, MRPL44, STK17A, CHMP4B, NREP, SGO2, KIF2A, ALDOA, PLEKHA1, ALX1, RAI14, BPNT1,
AP1S1, GNS, CRYBG1, CLIC1, RIC8B, DAND5, ANKFY1, EPHB1, TTC21B, FAM234A, LRRC8A, KYAT1, PTX3, CNOT1, ELK4, ACSS2, TMX3, CCDC102B, CUEDC2, CAMK2N1, ZNF808, STARD13, REM2, C20orf202, TPM1,
SAP30L, INSL4, EIF5A, TTC3, PIGP, METTL15, KIF18A, FLAD1, BTK, ZCCHC7, UNK, APOL1, CRTC2, CCDC28B, CACNB4, NOAZFP, ODAD2, VPS37A, CNOT7, EIF4EBP2, CDK8, CARHSP1, ADAM10, AGFG2, OVCA2,
TNKS, AMZ2, CHD8, TMBIM4, SOX2, NDUFAF4, KLHL32, WAC, SLC33A1, UQCC6, STK17B, MLH3, UBTD2, NFIA, EDEM2, RASSF2, MRPS18B, EPC2, DISC1, ARHGAP5, ACACA, GDF11, CBR1, WDR43, METTL9,
AGPAT4, RFFL, MEIG1, ARHGAP18, TLCD1, ESRRB, MEIS2, DMTN, CYB5R4, ZFHX3, TESK2, OBSL1, INHA, DLX3, TMEM140, PARP3, ABCD2, FBXL5, GART, SLC18B1, RASAL2, PDCD4, RAB20, CDC42BPA, PBK,
TSPO, PAN3, TAF13, GDAP1, SEMA3F, CYB5B, POLR1D, NXNL2, LNX2, PLXNA3, ANP32E, PRRC2C, XPO6, PRAF2, HERC1, FBXW7, CCDC88C, H4C15, H4C14, PSD3, SMAD2, DERL3, CCDC88A, TBC1D15, ANXA4,
SPAST, EFNA4, TXLNG, RAP1B, RYBP, PPM1G, PDE4D, PCBP3, ACAA2, MARCHF4, JARID2, RPS13, HERC2, WNT9B, ST3GAL3, FIGN, RUNX1, COX18, LIPG, HP1BP3, POP1, RARS2, ORC3, BRD2, RGPD6,
RCAN1, PRPSAP2, NRG1, KCTD16, CD55, BRSK1, DYNC1I2, NPEPPS, ADGRL1, ZNF524, ZMYM3, FIZ1, MED27, YIPF5, KCTD3, RAMAC, CDK12, PUS10, PEX13, SPHK2, MORF4L1, C4orf33, TMEM218, BCL7C, CYTH1,
PDE4B, MAP3K4, IL20, SLC7A11, SELL, PRKCG, GNB4, SHC1, NOTCH2NLA, CKS1B, CHST4, TIMM23, RGL1, ELOF1, DOK4, CSTF1, AURKA, PTK2, DCAF12, CNTNAP1, CCR10, UBALD2, CREB5, JMJD1C, FANCF,
LIMS2, DDX5, MRPL39, IRX5, SP1, MYNN, PDK2, FAM111A, C14orf93, TSLIG1, RBBP4, CARD6, ABCA3, COPS7A, MYL6B, ZBTB4, POLR2A, IL11, HM13, CTDSPL2, AKR1E2, PCED1B, LRP3, TMEM168, SP3,
ETNK1, NOTCH2NLC, CA11, NF1, ZNF512B, ZNF394, TXLNB, TRIM9, EYA4, TFRC, NLGN1, AP3M1, CTNND1, CSNK1G3, MFSD8, ABHD18, ZNF207, TOP2B, AHCYL1, ZFYVE27, MYOF, MYH11, SEPTIN6, GOSR1, STK38,
DNASE1L3, TIMMDC1, PCDHB1, HAX1, GRAMD1A, AGPAT1, BRWD3, MYL6, GSR, ACBD5, ZDHHC6, VTI1A, AKIRIN2, TES, MIDEAS, CCNI, EMX2, COX6B1, TAF15, FANCG, SENP7, PIGU, ERBIN, STARD4, SMYD2,
USP49, H3C13, H2BC18, LRFN3, WDR70, TMEM217, TBC1D22B, EIF3E, TSPAN10, TBX3, NPLOC4, WASF2, SLC25A24, TTC23L, SHH, ZNF280D, ACIN1, N4BP2L2, ARFGAP3, LRRC36, SLC24A1, INTS14, MCM6, CPN2, IQGAP2,
MARCOL, PCMT1, SMARCD3, CCNB1IP1, ZMYND15, TMEM265, SLC26A1, CXCL16, CBLL1, AP3B1, FOXQ1, TRPC4AP, TRIM5, SHISA5, NUMBL, NFKBID, HCST, FBXO31, BAG6, TMEM45A, KIZ, ASAP1, LRRC59, CCAR1, ANXA2

Factor: PRDM1 (PR/SET domain 1)
